Disease: posterior polymorphous corneal dystrophy 1
Species: Drosophila melanogaster
Database: Alliance of Genome Resources disease annotations
Description: A posterior polymorphous corneal dystrophy that has material basis in autosomal dominant inheritance of mutation in the OVOL2 gene on chromosome 20p11.23.
Identifier: DOID:0110855
Synonyms: CHED1; corneal endothelial dystrophy 1; corneal endothelial dystrophy 1, autosomal dominant; hereditary polymorphous posterior corneal dystrophy; Maumenee corneal dystrophy; OVOL2-related condition
Parent terms: is a autosomal dominant disease; is a posterior polymorphous corneal dystrophy
Evidence codes: IEA electronic annotation

Associated genes (1):
- ovo (ovo): implicated via orthology, IEA based on OVOL2 (Hsa)
